# T cell, Skeletal muscle

Organism: Homo sapiens
Source: CellMarker 2.0
Tissue: Skeletal muscle
Condition: normal

Marker genes (6):
- CD3D (CD3 delta subunit of T-cell receptor complex): experiment (PMID 30922843)
- CD3E (CD3 epsilon subunit of T-cell receptor complex): experiment (PMID 30922843)
- CD3G (CD3 gamma subunit of T-cell receptor complex): experiment (PMID 30922843)
- CD4 (CD4 molecule): experiment (PMID 30922843)
- CD8A (CD8 subunit alpha): experiment (PMID 30922843)
- PTPRC (protein tyrosine phosphatase receptor type C): experiment (PMID 30922843)

Cell Ontology: CL:0000084
Papers: High-Dimensional Single-Cell Cartography Reveals Novel Skeletal Muscle-Resident Cell Populations. Molecular cell 2019 (PMID 30922843)
